Kmt2b (lysine (K)-specific methyltransferase 2B)
Mus musculus, DoRothEA, low-confidence levels D and E

Confidence scale: A (highest, curated) to E (lowest, predicted from motifs or co-expression)

Confidence D, positive mode of regulation (99):
- Mybl1 (Myb proto-oncogene like 1)
- Lamtor5 (late endosomal/lysosomal adaptor, MAPK and MTOR activator 5)
- Ints4 (integrator complex subunit 4)
- Zfp39 (zinc finger protein 39)
- Usp48 (ubiquitin specific peptidase 48)
- Tmem69 (transmembrane protein 69)
- Ric8a (RIC8 guanine nucleotide exchange factor A)
- Wrap53 (WD repeat containing, antisense to Trp53)
- Zfy1 (zinc finger protein 1, Y-linked)
- Irf8 (interferon regulatory factor 8)
- Washc4 (WASH complex subunit 4)
- Nsun6 (NOL1/NOP2/Sun domain family member 6)
- Supt5 (suppressor of Ty 5, DSIF elongation factor subunit)
- Eipr1 (EARP complex and GARP complex interacting protein 1)
- Abcb9 (ATP-binding cassette, sub-family B member 9)
- Pcbp2 (poly(rC) binding protein 2)
- Mob3a (MOB kinase activator 3A)
- Zc3h12d (zinc finger CCCH type containing 12D)
- Rho (rhodopsin)
- Atm (ataxia telangiectasia mutated)
- Ppp1r37 (protein phosphatase 1, regulatory subunit 37)
- Sf3b3 (splicing factor 3b, subunit 3)
- Rrm2b (ribonucleotide reductase M2 B (TP53 inducible))
- Pcm1 (pericentriolar material 1)
- Brwd1 (bromodomain and WD repeat domain containing 1)
- Nup160 (nucleoporin 160)
- Smc4 (structural maintenance of chromosomes 4)
- Ap4b1 (adaptor-related protein complex AP-4, beta 1)
- Arid1a (AT-rich interaction domain 1A)
- Pole (polymerase (DNA directed), epsilon)
- Blk (Blk proto-oncogene, Src family tyrosine kinase)
- Syvn1 (synovial apoptosis inhibitor 1, synoviolin)
- Isg20 (interferon-stimulated protein)
- Dock8 (dedicator of cytokinesis 8)
- Ccdc77 (coiled-coil domain containing 77)
- Xrcc5 (X-ray repair complementing 5)
- Pipox (pipecolic acid oxidase)
- Exosc3 (exosome component 3)
- Tmem126a (transmembrane protein 126A)
- Cd53 (CD53 antigen)
- Ccnt2 (cyclin T2)
- Cnot1 (CCR4-NOT transcription complex, subunit 1)
- Recql5 (RecQ protein-like 5)
- Acox3 (acyl-Coenzyme A oxidase 3, pristanoyl)
- Tardbp (TAR DNA binding protein)
- Dhx9 (DExH-box helicase 9)
- Bub1 (BUB1, mitotic checkpoint serine/threonine kinase)
- Tnrc6b (trinucleotide repeat containing 6b)
- Cdc45 (cell division cycle 45)
- Snx1 (sorting nexin 1)
- Commd1 (COMM domain containing 1)
- Atp5mg (ATP synthase membrane subunit g)
- Cnr2 (cannabinoid receptor 2)
- Gpbp1l1 (GC-rich promoter binding protein 1-like 1)
- Ctdnep1 (CTD nuclear envelope phosphatase 1)
- Tatdn3 (TatD DNase domain containing 3)
- Ppp6r1 (protein phosphatase 6, regulatory subunit 1)
- Mcm7 (minichromosome maintenance complex component 7)
- Atxn2l (ataxin 2-like)
- Ccdc12 (coiled-coil domain containing 12)
- Bclaf1 (BCL2-associated transcription factor 1)
- Tpr (translocated promoter region, nuclear basket protein)
- Sf3b1 (splicing factor 3b, subunit 1)
- Mrps27 (mitochondrial ribosomal protein S27)
- Carf (calcium response factor)
- Snx8 (sorting nexin 8)
- Cbll1 (Cbl proto-oncogene like 1)
- Zfp74 (zinc finger protein 74)
- Cops7b (COP9 signalosome subunit 7B)
- Zc3h7a (zinc finger CCCH type containing 7 A)
- Cyb5d2 (cytochrome b5 domain containing 2)
- Zfp668 (zinc finger protein 668)
- Zfy2 (zinc finger protein 2, Y-linked)
- Zfp263 (zinc finger protein 263)
- Nup88 (nucleoporin 88)
- Smc1a (structural maintenance of chromosomes 1A)
- Rbm39 (RNA binding motif protein 39)
- Elp5 (elongator acetyltransferase complex subunit 5)
- Usp39 (ubiquitin specific peptidase 39)
- Kmt2a (lysine (K)-specific methyltransferase 2A)
- Ep300 (E1A binding protein p300)
- Ubc (ubiquitin C)
- Irag2 (inositol 1,4,5-triphosphate receptor associated 2)
- Arhgef7 (Rho guanine nucleotide exchange factor)
- Ccar1 (cell division cycle and apoptosis regulator 1)
- Pnpla6 (patatin-like phospholipase domain containing 6)
- Esf1 (ESF1 nucleolar pre-rRNA processing protein homolog)
- Ogfod2 (2-oxoglutarate and iron-dependent oxygenase domain containing 2)
- Zcchc10 (zinc finger, CCHC domain containing 10)
- Smarcd2 (SWI/SNF related BAF chromatin remodeling complex subunit D2)
- Commd1b
- Copb1 (coatomer protein complex, subunit beta 1)
- Syne2 (spectrin repeat containing, nuclear envelope 2)
- Rpl6 (ribosomal protein L6)
- Psma3 (proteasome subunit alpha 3)
- Zfp106 (zinc finger protein 106)
- Cd81 (CD81 antigen)
- Pisd (phosphatidylserine decarboxylase)
- Prpf40a (pre-mRNA processing factor 40A)
